poly-ADP-D-ribose modification-dependent protein binding
Danio rerio, Gene Ontology annotations

Binding to a protein upon poly-ADP-ribosylation of the target protein.

Identifier: GO:0160004
Parent terms: is a ADP-D-ribose modification-dependent protein binding
Aspect: molecular function
Evidence codes: ISS sequence or structural similarity

Genes annotated directly (1):
- chd1l (chromodomain helicase DNA binding protein 1 like): enables, ISS
